negative regulation of protein localization to mitochondrion
Macaca mulatta, Gene Ontology annotations

Any process that stops, prevents or reduces the frequency, rate or extent of protein localization to mitochondrion.

Identifier: GO:1903748
Parent terms: is a regulation of protein localization to mitochondrion; is a negative regulation of protein localization
Regulates: negatively regulates protein localization to mitochondrion
Aspect: biological process
Evidence codes: IEA electronic annotation

Genes annotated directly: involved in, IEA (4):
BAG4, DNAJA1, LRRK2, SIAH3
